# negative regulation of ERK1 and ERK2 cascade

Organism: Mus musculus
Source: miEAA, miRPathDB GO Biological process mature

microRNAs (1):
mmu-miR-496a-3p
